heterotypic cell-cell adhesion (GO:0034113)
Mus musculus, miEAA, GO Annotations indirect mature

microRNAs (62):
mmu-let-7b-5p mmu-let-7e-5p mmu-miR-1187 mmu-miR-1190 mmu-miR-124-3p mmu-miR-136-5p mmu-miR-148a-3p mmu-miR-148b-3p mmu-miR-152-3p mmu-miR-15a-5p mmu-miR-15b-5p mmu-miR-16-5p mmu-miR-181a-5p mmu-miR-185-5p mmu-miR-1894-5p mmu-miR-1906 mmu-miR-1907 mmu-miR-195a-5p mmu-miR-1960 mmu-miR-1968-5p mmu-miR-203-3p mmu-miR-212-5p mmu-miR-214-3p mmu-miR-223-3p mmu-miR-26a-5p
mmu-miR-3108-5p mmu-miR-322-5p mmu-miR-324-3p mmu-miR-329-3p mmu-miR-337-3p mmu-miR-338-5p mmu-miR-340-5p mmu-miR-3473a mmu-miR-34b-5p mmu-miR-362-3p mmu-miR-362-5p mmu-miR-432 mmu-miR-448-3p mmu-miR-466a-5p mmu-miR-466e-5p mmu-miR-466f-3p mmu-miR-466h-5p mmu-miR-466j mmu-miR-466m-5p mmu-miR-466n-5p mmu-miR-466p-5p mmu-miR-467f mmu-miR-470-5p mmu-miR-497a-5p mmu-miR-5101
mmu-miR-669f-3p mmu-miR-669i mmu-miR-669j mmu-miR-669m-5p mmu-miR-677-5p mmu-miR-706 mmu-miR-758-3p mmu-miR-761 mmu-miR-7b-5p mmu-miR-882 mmu-miR-883a-5p mmu-miR-9-5p
